Organism: Homo sapiens
Source: Harmonizome dataset GO Biological Process Annotations
Set type: biological process
Association: gene-biological process associations from curated gene annotations
Measurement: association by literature curation

Genes (9):
EFNA1, GORASP1, YWHAH, PTEN, TLX2, CIT, GSK3B, NGEF, RAPGEF2

Set: negative regulation of dendrite morphogenesis
Any process that stops, prevents, or reduces the frequency, rate or extent of dendrite morphogenesis. (Gene Ontology, GO_0050774)
Link: http://amigo.geneontology.org/amigo/term/GO:0050774
